Organism: Mus musculus
Source: Gene Ontology annotations
Aspect: molecular function
Evidence codes: IEA electronic annotation

Genes annotated directly (1):
- Rpusd2 (RNA pseudouridylate synthase domain containing 2): enables, IEA

GO term: tRNA pseudouridine(31) synthase activity
Catalysis of the reaction: uridine(31) in tRNA = pseudouridine(31) in tRNA.
Identifier: GO:0160152
Parent terms: is a tRNA pseudouridine synthase activity
